optic nerve structural organization
Homo sapiens, Harmonizome dataset GO Biological Process Annotations 2025

The process that contributes to the act of creating the structural organization of the optic nerve. This process pertains to the physical shaping of a rudimentary structure. The sensory optic nerve originates from the bipolar cells of the retina and conducts visual information to the brainstem. The optic nerve exits the back of the eye in the orbit, enters the optic canal, and enters the central nervous system at the optic chiasm (crossing) where the nerve fibers become the optic tract just prior to entering the hindbrain. (Gene Ontology, GO_0021633)

Link: http://amigo.geneontology.org/amigo/term/GO:0021633
Set type: biological process
Association: gene-biological process associations from curated gene annotations
Measurement: association by literature curation

Genes (1):
PAX2
